Organism: Homo sapiens
Source: Harmonizome dataset GeneRIF Biological Term Annotations
Set type: biological term
Association: gene-biological term associations from literature-supported statements describing functions of genes
Measurement: association by literature curation

Genes (32):
ACE2, ADA, ANPEP, BCL2L1, BST2, CANX, CD209, CEACAM1, CLEC4M, DDX1, DPP4, EZR, HLA-A, IFNB1, MASP2, MBL2, MX1, PHB1, PHB2, PI4KB, PKLR, POLD1, PPIA, PSMC6, PTBP1,
RAPGEF3, SMAD3, TGFB1, TMPRSS11D, TMPRSS2, TRIM56, UBE2I

Gene list: coronavirus
